# absent keratohyalin granules

Organism: Mus musculus
Source: Mouse Genome Informatics, Mammalian Phenotype annotations of single-gene genotypes

absence of the irregularly shaped basophilic granules in the cells of the stratum granulosum of the epidermis that may play a role in keratinization and barrier function

Genes whose perturbation gives this phenotype (3):
- Cyp26b1 (cytochrome P450, family 26, subfamily b, polypeptide 1): Cyp26b1<tm1Hmd>/Cyp26b1<tm1Hmd> PMID:22366455
- Mapk8 (mitogen-activated protein kinase 8): Mapk8<tm1Flv>/Mapk8<tm1Flv> PMID:15375216
- Fbxo11 (F-box protein 11): Fbxo11<tm2a(EUCOMM)Wtsi>/Fbxo11<tm2a(EUCOMM)Wtsi> PMID:25827072

Identifier: MP:0009603
Synonyms: absent keratohyaline granules
Parent terms: is a decreased keratohyalin granule number
